Organism: Macaca mulatta
Source: Gene Ontology annotations
Aspect: biological process
Evidence codes: IEA electronic annotation; ISS sequence or structural similarity

Genes annotated directly (4):
- BMP2 (bone morphogenetic protein 2): involved in, IEA
- BMP5 (bone morphogenetic protein 5): involved in, IEA
- NR0B1 (nuclear receptor subfamily 0 group B member 1): acts upstream of, ISS
- WNT4 (Wnt family member 4): involved in, IEA

Further genes annotated to more specific terms (15):
APOE, DKK3, ERLIN1, ERLIN2, FANCD2OS, FGF19, GGCX, INSIG1, MARCHF6, NFKB1, PLPBP, PROX1, REST, SNAI1, SNAI2

GO term: negative regulation of steroid biosynthetic process
Any process that decreases the frequency, rate or extent of the chemical reactions and pathways resulting in the formation of steroids, compounds with a 1,2,cyclopentanoperhydrophenanthrene nucleus.
Identifier: GO:0010894
Parent terms: is a negative regulation of steroid metabolic process; is a regulation of steroid biosynthetic process; is a negative regulation of lipid biosynthetic process
Regulates: negatively regulates steroid biosynthetic process
Child terms with annotated genes: negative regulation of vitamin D biosynthetic process (3); negative regulation of bile acid biosynthetic process (2); negative regulation of steroid hormone biosynthetic process (4); negative regulation of sterol biosynthetic process (6); negative regulation of androgen biosynthetic process (1); negative regulation of testosterone biosynthetic process (3)
